Relations of Homo sapiens GSTCD in MSigDB transcription factor motif sets, through Pathway Commons

GSTCD has its expression controlled by ATF2; CRX; E4F1; FOXO4; LEF1; MYOG; PAX5; POU3F2.